Intrinsic Pathway for Apoptosis
Homo sapiens, miEAA, miRPathDB Reactome mature

microRNAs (80):
hsa-miR-125a-5p hsa-let-7a-5p hsa-miR-20b-5p hsa-miR-660-5p hsa-miR-205-5p hsa-miR-2861 hsa-miR-30a-5p hsa-miR-934 hsa-miR-365a-3p hsa-miR-1276 hsa-miR-1255a hsa-miR-9-3p hsa-miR-6756-5p hsa-miR-4264 hsa-let-7g-5p hsa-miR-429 hsa-miR-30a-3p hsa-miR-519d-3p hsa-miR-4506 hsa-miR-33a-5p hsa-miR-200c-3p hsa-miR-193b-3p hsa-miR-5693 hsa-miR-6731-5p hsa-miR-126-3p
hsa-miR-1233-5p hsa-miR-451a hsa-miR-622 hsa-miR-214-3p hsa-miR-5003-5p hsa-miR-30d-3p hsa-miR-181a-5p hsa-miR-138-5p hsa-miR-17-5p hsa-miR-193a-5p hsa-miR-6766-5p hsa-miR-494-3p hsa-miR-1178-3p hsa-miR-24-3p hsa-miR-193a-3p hsa-miR-4276 hsa-miR-10b-5p hsa-miR-302a-5p hsa-miR-148a-3p hsa-miR-550a-3p hsa-miR-125b-5p hsa-miR-222-3p hsa-miR-423-3p hsa-miR-224-5p hsa-miR-29a-3p
hsa-miR-34a-5p hsa-miR-629-5p hsa-miR-221-3p hsa-miR-651-3p hsa-miR-223-3p hsa-miR-584-5p hsa-miR-34b-3p hsa-miR-8085 hsa-miR-29b-3p hsa-miR-21-5p hsa-miR-29c-3p hsa-miR-33b-5p hsa-miR-1255b-5p hsa-miR-106b-5p hsa-miR-22-3p hsa-miR-20a-5p hsa-miR-5000-5p hsa-miR-30e-3p hsa-let-7e-5p hsa-miR-708-5p hsa-miR-569 hsa-miR-6778-5p hsa-miR-184 hsa-miR-143-3p hsa-miR-208b-3p
hsa-miR-15b-5p hsa-miR-6878-5p hsa-miR-106a-5p hsa-miR-200b-3p hsa-miR-208a-3p
